ZNF502 (zinc finger protein 502)
Homo sapiens, ChEA3 tissue library, upper GI

Content: genes co-expressed with the factor in samples of this tissue

Co-expressed genes (300):
RP5-1120P11.4, GPS2P2, RPL7P41, C1GALT1P1, LTO1P1, MS4A4E, RPSAP37, SLC7A13, ZNF222, RP11-67P15.1, SPAG4, DUSP8P5, AP001052.1, RP11-591L14.1, RP11-62E14.2, CLTRN, RP11-678L1.1, YBX1P1, LY6G6C, PRKCD, AC055733.1, CDC20B, SHPK, LA16C-306E5.1, ZNF789,
PATL2, MTM1, RP11-483K5.2, CDH10, AC079807.3, RGP1, AC007163.1, GUCY1B1, AP006285.1, AP006285.2, AC108925.1, PEX39, PHC1P1, NBPF8, RPS4XP11, MAP4K1, GALNTL5, HTR1DP1, ZNF737, RP3-405J10.5, KIF2A, PCMTD1P2, RP11-44F21.4, AC004158.1, RP11-365D9.1,
PLSCR5, TTC38, PRTFDC1, ALCAM, TTLL2, RPS10P28, MRGPRX3, CCDC91, ATP5PDP4, CH17-248H7.3, PAOX, RNF212, RP11-526A4.1, RP3-455J7.3, ZBTB5, TSPAN18, GTF2IRD1P1, CUBN, RP11-392P7.1, WFDC2, KYAT3, TIMM9P2, TRERF1, ARPC3, RP11-588L15.1,
GLIS1, RP11-106E7.1, RBMX2P1, C9orf85, RPS4XP20, NASP, MIX23P3, ALOX5, ESF1, LYN, HDAC1P1, SHISA8, SINHCAFP2, AC067945.3, FAM27E3, CEP70, SLC22A16, MAPK10, CTD-2550O8.7, ANO10, ARHGAP24, FDXACB1, ZNF141, RPS3P7, REDIC1,
PCF11, RGL4, MTND5P27, RP11-427P5.2, FSTL4, RP11-249L21.4, SETP4, SUMO4, PRR5L, RP11-123C21.2, CTC-360G5.8, RALGPS1, FSAF1, AC016142.1, AC104981.1, AL133335.1, PTH, CH17-164J11.1, MYCL, SYN2, PSMC3, TMEM134, CTC-329H14.1, EIF3F, ACTR3C,
NAP1L4P1, C3orf38, CERCAM, RPL35P1, SYTL4, RPS7P8, RP4-583P15.15, KLHL31, ZNF436, CBLN4, TMC7, TM4SF19-DYNLT2B, RP11-1042B17.1, AC004556.1, PITPNA, TBC1D3D, CHN2, CCL3P1, RP11-543B16.1, RPEL1, RP1-95L4.3, RPSAP11, ANKRD39, TCERG1, MRPL27,
POLR3E, AIFM1, FAM110D, CAPRIN2, PRR13P5, YAE1, KCTD9P4, UQCC2, PEX3, MAP2K6, RP11-79E3.1, RPL5P30, ZNF250, HOXC6, RAB11FIP1, PPY, RP11-80H18.3, ATP5MC1P6, CLRN1, AKAP1, NPAS1, CRACR2B, CYP7B1, ZNF865, SUPT3H,
ZDHHC17, ABHD14A, MEI1, DUSP10, MAPDA, RP11-18B3.2, RAX2, BTN3A1, SLC6A11, GPR180, UTP25, TBC1D3L, SLC6A8, RP11-889L3.1, ZC3H15, MDP1, RP11-401L13.4, GULP1, SYNGR2, IDNK, SH3RF2, GUSBP5, PGAP4, HTR7P1, GMNC,
HOXB6, LGALS17A, ANKRD23, WNT10B, RP11-550C4.4, MRPL23, RPS18P12, KCNK1, RP11-313J2.1, HSFY1, AMN1, DHX37, WWC2, SMYD3, FBXL13, CTD-2349B8.1, EAF1, PRICKLE1, SLC4A5, BTF3P10, SH3BGR, SULT6B1, UBE2L5, RPL32P3, GAPDHP40,
MPIG6B, RP11-377D9.1, MGMT, SOCS1, RP11-464D20.2, AC079250.1, CPLANE2, PHF7, LARP1B, ZSWIM3, SIDT1, CARM1LP, ASB16, MAP2K2, ANP32A, GXYLT2, PKNOX1, DNAJC25, PSORS1C1, RP11-546M4.1, TFF3, ANKZF1, C10orf55, FBXL12, GCSHP5,
CTC-543D15.1, TCF25, NALCN, RP11-12A20.6, AC109829.2, RP11-366M4.1, AC073135.8, CICP6, ODCP, PJA1, HELQ, SCGB1A1, TULP1, DNAJC5B, SRP72P2, FBN3, TAS2R63P, C4orf36, LHPP, RP11-235E17.2, CELF2, MRPL4, MECR, RP11-428J1.2, PITHD1,
GPRASP2, SLC4A2, RP11-435I10.4, RPL24P2, GGPS1, RP11-102M11.1, TGDS, STRBP, DPY19L1, GARRE1, TMEM115, INGX, CENPI, PGM3, OSTCP1, FKRP, ABRACL, TEAD2, CAPN7, KMT2B, RP11-627K11.1, NQO2, FLAD1, P3H4, ZNF562
